Compounds and their targets, Probes & Drugs
Organism: Homo sapiens
Each line gives the genes, then the name.

EP300 (biochemical pActivity 9.3); CREBBP (biochemical pActivity 8.06) -> SYY-B029-2
EP300 (cellular pActivity 7.6); CREBBP (cellular pActivity 8.32) -> JET-192
EP300 (cellular pActivity 8.03); CREBBP (cellular pActivity 8.77) -> JET-188
EP300 (cellular pActivity 8.29); CREBBP (cellular pActivity 8.96) -> JET-157
EP300 (cellular pActivity 8.74); CREBBP (cellular pActivity 9.22) -> JET-156
EP300 (cellular pActivity 8.8); CREBBP (cellular pActivity 9.7) -> JET-132
EP300 (cellular pActivity 8.8); CREBBP (cellular pActivity 9.7) -> JET-181
EP300 (cellular pActivity 8.96); CREBBP (cellular pActivity 9.52) -> JET-193
EP300 (cellular pActivity 9.15); CREBBP (cellular pActivity 8.92) -> JET-142
EP300 (cellular pActivity 9.22); CREBBP (cellular pActivity 9.22) -> JET-131
EP300 (cellular pActivity 9.52) -> JET-158
EP300 (cellular pActivity 9.52); CREBBP (cellular pActivity 9.0) -> JET-135
EP300 (inhibitor; biochemical pActivity 5.3); KAT2B (inhibitor) -> ANACARDIC ACID
EPAS1 (binding agent, inhibitor; biochemical pActivity 8.05; cellular pActivity 7.86; drug target); VEGFA (biochemical pActivity 7.75) -> belzutifan
EPAS1 (binding agent; biochemical pActivity 7.54) -> casdatifan
EPAS1 (biochemical pActivity 6.18) -> M1001
EPAS1 (biochemical pActivity 7.8); VEGFA (biochemical pActivity 7.17) -> HIF-2α-IN-2
EPAS1 (cellular pActivity 5.06); HIF1A (cellular pActivity 5.06); REP (cellular pActivity 5.17) -> SANGGENON O
EPAS1 (cellular pActivity 5.14); HIF1A (cellular pActivity 5.14) -> PD242694
EPAS1 (cellular pActivity 5.21); HIF1A (cellular pActivity 5.21) -> BAKUCHIOL
EPAS1 (cellular pActivity 5.27); HIF1A (cellular pActivity 5.27) -> PD242636
EPAS1 (cellular pActivity 5.78) -> HIF-2α agonist 2
EPAS1 (cellular pActivity 6.25); HIF1A (cellular pActivity 6.25) -> HIF-1 inhibitor-4
EPAS1 (cellular pActivity 6.31) -> ZG-2033 
EPAS1 (cellular pActivity 6.55); HIF1A (cellular pActivity 6.55) -> PD242692
EPAS1 (cellular pActivity 7.68); HIF1A (cellular pActivity 7.68) -> Benzanilide compound 1
EPAS1 (cellular pActivity 7.7); HIF1A (cellular pActivity 7.7) -> CONVALLATOXIN
EPAS1 (cellular pActivity 8.06); HIF1A (cellular pActivity 8.06) -> CRYPTOPLEURINE
EPAS1 (inhibitor; biochemical pActivity 8.05) -> NVP-DFF332
EPHA2 (biochemical pActivity 4.31); VDR (biochemical pActivity 4.4); GPBAR1 (cellular pActivity 6.27) -> Glycolithocholic acid
EPHA2 (biochemical pActivity 4.7; cellular pActivity 4.1) -> EphA2 antagonist 1
EPHA2 (biochemical pActivity 5.36) -> PD219915
EPHA2 (biochemical pActivity 7.24) -> Lyn-IN-1
EPHA2 (biochemical pActivity 7.82; cellular pActivity 5.8) -> Targefrin
EPHA4 (biochemical pActivity 6.28; cellular pActivity 6.4) -> PD165111
EPHA7 (inhibitor; biochemical pActivity 5.62) -> GSK1379879A
EPHB1 (inhibitor; covalent) -> EphB1-IN-1
EPHB2 (biochemical pActivity 5.22) -> SNEWIQPRLPQH
EPHB2 (cellular pActivity 8.85) -> Paluratide
EPHB3 (inhibitor; covalent) -> PD194559
